Organism: Homo sapiens
Source: Enrichr library PheWeb 2019
Set type: genes mapped to variants associated with a trait
Resource: http://pheweb.sph.umich.edu/

Genes (29):
- ADAMTS19 (ADAM metallopeptidase with thrombospondin type 1 motif 19)
- ARHGAP15 (Rho GTPase activating protein 15)
- SLC23A2 (solute carrier family 23 member 2)
- KCNT2 (potassium sodium-activated channel subfamily T member 2)
- GSC (goosecoid homeobox)
- LPP (LIM domain containing preferred translocation partner in lipoma)
- USP12 (ubiquitin specific peptidase 12)
- IL23R (interleukin 23 receptor)
- SSTR4 (somatostatin receptor 4)
- PRDM5 (PR/SET domain 5)
- CPEB2 (cytoplasmic polyadenylation element binding protein 2)
- SPINDOC (spindlin interactor and repressor of chromatin binding)
- SUCLG2 (succinate-CoA ligase GDP-forming subunit beta)
- TTC6 (tetratricopeptide repeat domain 6)
- NDST4 (N-deacetylase and N-sulfotransferase 4)
- FOXA2 (forkhead box A2)
- AC087477.1
- SLC9A3 (solute carrier family 9 member A3)
- AMY1C (amylase alpha 1C)
- LINC01644 (long independently transcribed non-coding RNA 1644)
- NTN1 (netrin 1)
- UBE2QL1 (ubiquitin conjugating enzyme E2 QL1)
- SOX6 (SRY-box transcription factor 6)
- EML6 (EMAP like 6)
- LONRF1 (LON peptidase N-terminal domain and ring finger 1)
- ASTN2 (astrotactin 2)
- PHAX (phosphorylated adaptor for RNA export)
- MFAP3L (microfibril associated protein 3 like)
- PPP1R26 (protein phosphatase 1 regulatory subunit 26)

Gene list: Benign neoplasm of skin
